PMC6964821-pbio.3000599.s007.xlsx-IR Epithelial SASP-Unnamed 2 INSR
Homo sapiens, Enrichr library Rummagene kinases

Study: PMC6964821
Set type: gene sets mined from supplementary tables of open-access papers
Resource: https://rummagene.com/

Genes (1155):
A1BG, A2M, AARS1, ABHD14B, ABRACL, ACAA2, ACADM, ACADVL, ACAP1, ACAT1, ACAT2, ACLY, ACO1, ACO2, ACOT7, ACP1, ACTBL2, ACTC1, ACTN1, ACTN4, ACTR1A, ACTR2, ACTR3, ADAM10, ADAM9,
ADD3, ADH5, AEBP1, AFM, AGRN, AHCY, AHNAK, AIFM1, AK1, AK2, AKAP12, AKR1A1, AKR1B1, AKR1C1, AKR1C2, AKR1C3, AKR1C4, ALB, ALCAM, ALDH16A1, ALDH18A1, ALDH1B1, ALDH9A1, ALDOA, ALDOC,
ALYREF, ANP32A, ANP32B, ANP32CP, ANP32E, ANPEP, ANXA1, ANXA11, ANXA2, ANXA2P2, ANXA3, ANXA4, ANXA5, ANXA6, ANXA7, AP2A1, AP2A2, AP2B1, AP3B1, APEH, APEX1, APLP2, APOC3, APOH, APP,
APRT, ARCN1, ARHGDIA, ARL6IP5, ARPC1A, ARPC1B, ARPC2, ARPC3, ARPC4, ARPC5, ARPC5L, ARSA, ARSB, ASAH1, ASL, ASPH, ATIC, ATL3, ATOX1, ATP1A1, ATP1B1, ATP5F1A, ATP5F1B, ATP5F1C, ATP5PO,
ATP6AP1, ATP6V0A1, ATP6V0D1, ATP6V1A, ATP6V1B2, ATP6V1E1, ATP6V1G1, ATRN, AXL, B2M, B4GALT1, B4GAT1, BANF1, BASP1, BAX, BDH2, BIN1, BLMH, BLVRA, BMP1, BOLA2, BOLA2B, BPNT1, BROX, BSG,
BUB3, BZW2, C1QBP, C1R, C1S, C3, CA2, CACYBP, CAD, CADM4, CALD1, CALM1, CALR, CALU, CAND1, CANX, CAP1, CAPG, CAPN1, CAPN2, CAPNS1, CAPZA1, CAPZA2, CAPZB, CARHSP1,
CASK, CASP3, CASP6, CAST, CAVIN1, CBR1, CBX3, CBX5, CCDC124, CCN1, CCN2, CCT2, CCT3, CCT4, CCT5, CCT6A, CCT7, CCT8, CD109, CD2AP, CD44, CD81, CDC37, CDCP1, CDH13,
CDH6, CDV3, CES2, CFB, CFDP1, CFI, CFL1, CFL2, CHCHD3, CHID1, CKAP4, CKAP5, CKB, CKM, CLEC11A, CLIC1, CLIC4, CLIC5, CLIP1, CLTA, CLTC, CLU, CMBL, CMPK1, CNDP2,
CNN2, CNN3, CNOT12, CNPY2, COL18A1, COL1A1, COL4A1, COL4A2, COL6A1, COL6A2, COL7A1, COLGALT1, COMMD6, COPA, COPB1, COPB2, COPE, COPG1, COPS2, COPS5, COPZ1, CORO1B, CORO1C, COTL1, COX5A,
COX5B, COX6B1, CPA4, CPNE1, CPOX, CPQ, CPSF1, CRIP1, CRIP2, CRK, CROCC, CRYAB, CRYM, CRYZ, CS, CSE1L, CSRP1, CSRP2, CST3, CSTB, CTHRC1, CTNNB1, CTSA, CTSB, CTSC,
CTSD, CTSZ, CTTN, CUTA, CYB5R3, CYCS, CYRIB, CZIB, DAG1, DARS1, DBI, DBN1, DCBLD2, DCN, DCTD, DCTN1, DCTN2, DCTPP1, DDAH1, DDAH2, DDB1, DDOST, DDRGK1, DDT, DDTL,
DDX1, DDX39A, DDX39B, DECR1, DHX9, DIABLO, DLD, DLST, DNAJA3, DNAJC8, DPP3, DPP4, DPP7, DPY30, DPYSL2, DPYSL3, DSTN, DTD1, DUSP3, DYNC1H1, DYNLRB1, ECH1, ECHS1, ECI1, ECM1,
EDF1, EDIL3, EEF1A1, EEF1A1P5, EEF1B2, EEF1D, EEF1E1, EEF1G, EEF2, EFEMP2, EFHD2, EFNB1, EHD4, EIF3B, EIF3C, EIF3CL, EIF3E, EIF3F, EIF3I, EIF3J, EIF4A1, EIF4A2, EIF4E, EIF6, ELAVL1,
ELOB, ELOC, ENDOD1, ENO1, ENO2, ENO3, ENOPH1, EPDR1, EPHB2, EPS8L2, ERAP1, ERGIC1, ERH, ERO1A, ERP29, ERP44, ESD, ESYT1, ETF1, EZR, F5, FABP5, FABP5P3, FAH, FAHD1,
FAM3C, FASN, FBH1, FBL, FBLIM1, FBLN1, FBN1, FCSK, FDPS, FH, FHL2, FKBP1A, FKBP1C, FKBP2, FKBP3, FKBP4, FKBP9, FLII, FLNA, FLNB, FLNC, FLOT1, FLOT2, FN1, FSCN1,
FSTL1, FUBP1, FUCA1, FUCA2, FUS, FXYD2, G6PD, GAA, GALE, GALNS, GALNT2, GALNT7, GANAB, GAPDH, GART, GAS6, GATD3, GBE1, GC, GDF15, GDI1, GDI2, GFM2, GFRA1, GGCT,
GGH, GLIPR2, GLO1, GLOD4, GLRX, GLRX3, GLUD1, GLUD2, GM2A, GNA13, GNAI2, GNAS, GNB1, GNB2, GNPDA1, GNS, GOLM1, GOT1, GOT2, GPC1, GPD1L, GPI, GPX1, GPX3, GRB2,
GRN, GSN, GSR, GSS, GSTO1, GSTP1, GUK1, GYG1, GYS1, H1-5, H3C13, H3C14, H3C15, HADH, HADHA, HADHB, HAGH, HARS1, HBA1, HBA2, HDGF, HDHD2, HEBP2, HEXA, HEXB,
HIBADH, HIBCH, HINT1, HK1, HMGA1, HMGB1, HMGB2, HMGB3, HMGCL, HNRNPA1, HNRNPA1L2, HNRNPA1L3, HNRNPA2B1, HNRNPA3, HNRNPAB, HNRNPC, HNRNPCL1, HNRNPCL2, HNRNPCL4, HNRNPD, HNRNPDL, HNRNPH3, HNRNPK, HNRNPL, HNRNPR,
HNRNPU, HPRT1, HSD17B10, HSD17B4, HSP90AA1, HSP90AA4P, HSP90AB1, HSP90AB3P, HSP90B1, HSP90B2P, HSPA4, HSPA4L, HSPA5, HSPA8, HSPA9, HSPB1, HSPD1, HSPE1, HSPG2, HTRA1, HYPK, IAH1, ICAM1, ICOSLG, IDH1,
IDH2, IGFBP2, IGFBP3, IGFBP4, IGFBP6, IGFBP7, ILF2, ILF3, ILK, IMMT, IMPA1, IMPDH2, IPO4, IPO5, IQGAP1, IQGAP2, ISYNA1, ITGA3, ITGAV, ITGB1, ITGB3, ITIH2, ITIH3, ITM2B, JPT1,
KARS1, KATNAL2, KHSRP, KIF5B, KPNB1, KRT1, KRT10, KRT17, KRT18, KRT19, KRT2, KRT33A, KRT36, KRT75, KRT78, KRT8, KRT82, KRT9, KTN1, KYAT3, LAMA3, LAMA4, LAMA5, LAMB1, LAMB2,
LAMB3, LAMC1, LAMC2, LAMP1, LAMP2, LAMTOR1, LAMTOR2, LAMTOR3, LAMTOR5, LANCL1, LAP3, LASP1, LDHA, LDHAL6A, LDHAL6B, LDHB, LDLR, LGALS1, LGALS3, LGALS3BP, LMAN2, LMNA, LMNB1, LMNB2, LONP1,
LOXL2, LPP, LRBA, LRRC47, LRRC59, LRRN4, LSM3, LSM8, LTA4H, LTBP2, LTBP4, LTF, LUM, LXN, MACF1, MACROH2A1, MAMDC2, MAN1A1, MAN2B1, MANBA, MANF, MAP1B, MAP4, MAPK1, MAPRE1,
MAT2A, MAT2B, MCAM, MDH1, MDH2, ME2, MESD, MET, MFGE8, MIF, MIX23, MMP14, MMP9, MOXD1, MPST, MRC2, MSN, MT-CO2, MT1X, MT2A, MTAP, MTHFD1, MTPN, MVP, MYDGF,
MYH10, MYH11, MYH14, MYH9, MYL6, MYL6B, MYL9, MYLK, MYO1F, MYOF, NACA, NAGA, NAGLU, NANS, NAP1L4, NAPA, NARS1, NASP, NCSTN, NDRG1, NDUFS3, NEDD8, NEFL, NEO1, NHERF1,
NIBAN1, NIBAN2, NID1, NIF3L1, NIPSNAP3A, NIPSNAP3B, NIT2, NLN, NME1, NME1-NME2, NME2, NME2P1, NNMT, NOL3, NONO, NPC2, NPEPPS, NPM1, NRP1, NSFL1C, NT5C, NT5E, NUCB1, NUCLEOLIN, NUDT5,
NUTF2, OGDH, OLA1, OSTF1, OTUB1, P4HA1, P4HA2, P4HB, PA2G4, PABPC1, PABPC3, PABPC4, PABPN1, PACSIN2, PAFAH1B1, PAFAH1B2, PAFAH1B3, PAICS, PAPLN, PAPSS1, PARK7, PARP4, PARVA, PBDC1, PCBD1,
PCBP1, PCBP2, PCMT1, PCNA, PDAP1, PDCD10, PDCD5, PDCD6, PDCD6IP, PDIA3, PDIA4, PDIA5, PDIA6, PDLIM1, PDLIM4, PDLIM7, PDXK, PEA15, PEBP1, PEPD, PFAS, PFDN1, PFDN2, PFDN4, PFDN5,
PFKL, PFKP, PFN1, PFN2, PGAM1, PGAM4, PGD, PGK1, PGLS, PGM1, PGM2, PGM2L1, PGM3, PGRMC1, PHB1, PHB2, PHPT1, PICALM, PITPNB, PKM, PLAT, PLAU, PLBD2, PLCH1, PLEC,
PLIN3, PLOD1, PLOD2, PLOD3, PLS1, PLS3, PNP, POLR2H, POLR3C, PPA1, PPIA, PPIB, PPIC, PPM1G, PPP1CA, PPP1CB, PPP1R14B, PPP1R18, PPP1R7, PPP2R1A, PRCP, PRDX1, PRDX2, PRDX3, PRDX4,
PRDX5, PRDX6, PREP, PRKAR2A, PRKCSH, PRMT1, PRNP, PROCR, PROS1, PSAP, PSAT1, PSMA1, PSMA2, PSMA3, PSMA4, PSMA5, PSMA6, PSMA7, PSMB1, PSMB2, PSMB3, PSMB4, PSMB6, PSMB8, PSMB9,
PSMC2, PSMC3, PSMC5, PSMC6, PSMD1, PSMD11, PSMD12, PSMD13, PSMD14, PSMD2, PSMD3, PSMD6, PSMD7, PSMD8, PSME1, PSME2, PSME3, PTBP1, PTER, PTGDS, PTGES3, PTGFRN, PTGR1, PTK7, PTMS,
PTPRF, PTPRK, PVR, PXDN, PYGB, PYGL, PZP, QPCT, QPRT, QSOX1, RAB10, RAB15, RAB2A, RAB33B, RAB7A, RACK1, RAD23A, RAD23B, RAD50, RALB, RAN, RAP1B, RAP1BL, RAP1GDS1, RARRES2,
RARS1, RBBP4, RBMX, RCN1, RDX, REXO2, RHOA, RHOC, RIC8B, RNASE4, RNASET2, RNH1, RNPEP, RO60, RPE, RPEL1, RPL10A, RPL11, RPL12, RPL13, RPL14, RPL17, RPL18, RPL18A, RPL21,
RPL22, RPL23, RPL23A, RPL24, RPL27, RPL30, RPL32, RPL38, RPL4, RPL5, RPL6, RPL7, RPL7A, RPL8, RPL9, RPLP0, RPLP0P6, RPLP1, RPLP2, RPN1, RPS10, RPS11, RPS12, RPS13, RPS14,
RPS18, RPS2, RPS20, RPS21, RPS23, RPS24, RPS27A, RPS28, RPS3, RPS3A, RPS4X, RPS5, RPS6, RPS7, RPS8, RPS9, RPSA, RPSA2, RRAS, RRBP1, RSU1, RTN4, RTRAF, RUVBL1, RUVBL2,
S100A10, S100A11, S100A16, S100A6, SAA1, SAA2, SAFB, SCARB2, SCIN, SCP2, SCRN1, SCRN2, SDCBP, SDF4, SDHA, SDHB, SEC22B, SEC31A, SERPINA1, SERPINA7, SERPINB1, SERPINB6, SERPINB7, SERPINB8, SERPINB9,
SERPINC1, SERPINE1, SERPINE2, SERPINF1, SERPINF2, SERPING1, SERPINH1, SET, SETSIP, SF1, SF3A1, SF3B3, SFN, SFPQ, SFXN3, SH3BGRL, SH3BGRL3, SIAE, SIRPB1, SIRPG, SLC25A24, SLC2A1, SMS, SND1, SNRPD1,
SNRPD2, SNRPD3, SNRPE, SNRPF, SNX1, SNX2, SNX6, SOD1, SOD2, SOD3, SPARC, SPINT1, SPOCK1, SPON1, SPP1, SPTAN1, SPTBN1, SQOR, SRI, SRM, SRP14, SRP9, SRSF1, SRSF2, SRSF7,
SSB, SSBP1, SST, ST13, ST13P4, ST13P5, STAT1, STC2, STIP1, STMN1, STOML2, STRAP, STRBP, SUB1, SUMF2, SUMO1, SUMO3, SUPT16H, SYNCRIP, TAGLN, TAGLN2, TALDO1, TARS1, TAX1BP3, TBCA,
TBCB, TBR1, TCP1, TF, TFG, TFPI2, TGFBI, TGM2, THBS1, THBS2, TIMM13, TIMP1, TIMP2, TINAGL1, TKFC, TKT, TLN1, TMED10, TMED9, TMEM109, TMEM132A, TMOD3, TMSB10, TMSB4X, TNC,
TNFAIP6, TNFAIP8, TNPO1, TOLLIP, TOM1, TOMM70, TOR1AIP1, TPD52, TPD52L2, TPI1, TPM1, TPM2, TPM3, TPM4, TPR, TPT1, TPT1P8, TRAP1, TRAPPC3, TRIP10, TSLIG1, TSN, TTYH3, TUBA1A, TUBA1C,
TUBA4A, TUBA8, TUBAL3, TUBB, TUBB1, TUBB2A, TUBB2B, TUBB3, TUBB4A, TUBB4B, TUBB6, TUFM, TWF1, TWF2, TWSG1, TXN, TXNDC12, TXNDC17, TXNDC5, TXNL1, TXNRD1, UBA1, UBA3, UBAP2L, UBE2I,
UBE2K, UBE2L3, UBE2L5, UBE2N, UBE2NL, UCHL1, UCHL3, UFC1, UFM1, UGDH, UGGT1, UGP2, UHRF2, UQCRC1, UROD, USO1, USP14, USP5, USP9X, VAPA, VARS1, VASN, VASP, VAT1, VBP1,
VCAM1, VCAN, VCL, VCP, VDAC1, VDAC2, VDAC3, VGF, VIM, VPS26A, VPS28, VPS29, VPS35, VTN, VWA1, WARS1, WDR1, XPNPEP1, XPNPEP3, XRCC5, XRCC6, YBX1, YWHAB, YWHAE, YWHAG,
YWHAH, YWHAQ, YWHAZ, ZNF207, ZYX
